# ATF3 (activating transcription factor 3) (part 5 of 8)

Organism: Homo sapiens
Source: GTRD 20.06
Method: at least one ChIP-seq meta-cluster of the factor in the promoter, -1000 to +100 bp from the transcription start site

Bound genes, continued:
MYRF, ATP8B5P, SIGIRR, RBPMS2, ZDHHC24, AC068418.1, BAMBI, PI4KB, NUP93, SRM, AC008897.2, AUP1, TM4SF1-AS1, EGR1, UBOX5, HOXA13, F12, DUSP4, DDX27, BANF1, ENSG00000282199, TNFSF9, COPZ2, FOXJ1, C10orf53,
RPS10P6, FNBP1, FKBP4P6, TEF, RNVU1-2, CMTM8, ATP6V0CP3, EOLA2, POLR2J, GAS7, LMX1B-DT, DNAI1, NLN, PEMT, ANKRD12, CCL15, ACBD4, TNPO2, AGPAT4-IT1, RNF187, MCCC1, ENSG00000251309, DPH5, ENSG00000231770, ZNF473-AS1,
STK4, EBAG9, H2AC8, AC122688.2, COXFA4L3, RNASEH1-DT, TBC1D16, CPQ, PANK2, LINC02218, CD99L2, ZNF638, SLC35G1, ALKBH5, GOLM1, LINC01191, MIR3649, CACNG6, STYXL1, C1R, NLRP1, ADAMTS5, SVOP, RNF183, DUSP23,
PARVA, GAPDHS, APOL2, AQP1, ZNF436-AS1, ENSG00000256540, ZHX2, APLN, CACNA1G, UTP11, MIR30A, SMIM2-AS1, SEC22C, AC137590.2, PALM3, CHKB-DT, SNX8, MDM2, VAMP1, GYPE, MIR4510, ENSG00000224637, LDLR, S1PR5, DST,
LOC102724023, ENSG00000279791, CCDC43, HDAC1, GLRX, BMAL2, UQCRH, CEP63, PSORS1C1, TMEM134, PPP1R10, SESTD1, SNHG29, PEX1, MAPK9, STAG2, MIR4466, BRWD3, AC063976.1, ENSG00000271538, AC013726.1, COPS7A, LOC124900433, FBLN1, AC073050.1,
PPP1R13L, HERPUD1, ENSG00000280187, LINC02352, TIMM23B, AC006449.6, RPS2, POLG2, ST7-AS1, CLDND1-AS1, LINC02166, ALPK1, MIR4497, KIFAP3, TAF1B, ENSG00000282682, KRABD3, LINC00881, LTO1, AL831711.1, ENSG00000234607, TPT1, AL499627.1, CRKL, ZFP91P1,
RN7SL600P, PACSIN2, SCAF4, MED17, ENSG00000279010, ELP4, JARID2-AS1, KCTD9, WDR4, ENSG00000203414, RABEPK, DAPK1, HERC3, SSR2, BNIP3, LOC105374593, CKS1B, BRI3, LOC124900217, NFKB1, NDFIP2-AS1, SLC7A6, MT1IP, D2HGDH, DSTN,
OR2Q1P, THAP7, PGAP3, WDR82, DDX60L, ENSG00000266969, AC051619.7, AL031056.1, LINC01978, STRIP2, RAC2, AL078605.1, MMP28, MT2A, MIR3186, AL158211.3, BRD1, SNORD48, AC092687.2, DNAJC9-AS1, FABP5P3, STAM2, GIPR, SLC4A7, AC092953.2,
BCL11A, TMEM123, TVP23C-CDRT4, CHKB-CPT1B, AC009720.1, ASXL2, PPP1R12B, TMEM74, H3-3A, BAIAP2-DT, RBM12, ATG4A, COX19, ENSG00000232807, SNORA73A, NCK1, SLC25A25, ZNF865, RAD18, ENSG00000260537, ZFAND5, SCTR-AS1, CPLX2, PTPRR, SCAMP4,
CEBPB, RNU6-1106P, ENSG00000206417, Z98752.4, MORN1, ZYG11B, DPF1, ZNF575, MMP24OS, EMX2, NDUFB11, LOC124904048, RPE, MEIS1, SYBU, B9D1, AC126177.3, AL136301.1, ENSG00000280240, AC254629.1, YPEL1, BBS10, A1CF, ENSG00000278969, TOMM6,
LOC124901528, TMEM121B, SAMSN1-AS1, STK26, FRA10AC1, SLC60A1, ENSG00000252408, MRPS7, SLC3A1, SKA3, CABLES1, COASY, TFAP2A, LINC01612, PPIL6, ENSG00000274832, AP1S1, ENSG00000221514, LAMB3, PRICKLE2-DT, ABCF1, SRSF11, CEP250, APCDD1, PDE4C,
CCT6B, ENSG00000253633, TMEM50A, CPA6, SGSM2, SLC51A, TTYH3, ENSG00000253688, SULT2A1, ZNF184, CLCN7, IKBIP, SWAP70, ABCA6, AL365356.4, IDI1, CCL3-AS1, MEX3B, GARNL3, HDAC4-AS1, DNTTIP2, UBAP2L, CDK5R2, UBE2Q2P1, PSPH,
SPTB, MTFP1, EIF3K, LOC105373440, AC108488.1, LRRC41, USP34-DT, ENSG00000204003, APCDD1L-DT, AGPS, MICOS10, MIR15B, SCAANT1, CLDN4, LONRF1, CAMSAP2, SPTY2D1, ENSG00000228956, PLGRKT, HLA-F-AS1, RNU6-592P, ENSG00000258325, SH3PXD2A, ATP7A, MOCS1,
LSM10, COPS5, LINC01133, MINPP1, ENSG00000256007, AC025871.2, LINC01639, ENSG00000144785, KRTAP5-10, AL157813.1, AL023881.1, ENSG00000237265, AC002465.1, SPATA24, DEGS1, HDAC5, ENSG00000258620, LRRC14, HIP1R, ENSG00000238168, ENSG00000256044, PRSS3, BET1, FBXL3, HRAT17,
ENSG00000267552, ANKRD17-DT, EVPL, TDRD9, TMEM131L, PERP, TOP6BL, NTNG1, TAB3, UBE2Q2, WDR35-DT, LOC100130612, POLR2D, NR1H3, ARL6, ZNF674-AS1, ADD1, SMAD6, MEF2C-AS2, COX7C, MAGIX, MSC, KIF17, PRKG2-AS1, ROCK2,
AGA, FMN1, MUC3A, PDS5A, GIMAP5, NT5C1A, PEAR1, AF213884.3, ENSG00000265853, IFT70A, PSMB9, NDUFB9, EIF1B, ASPHD2, CLSTN3, ENSG00000256861, TENM2, ARHGAP32, RAB21, MKRN2, ITGA3, AC015912.1, FASTKD1, NNT, SLC4A11,
NFKBIZ, PRRT2, MIR4664, ZHX1, ZNF773, RMDN3, ALAD, ENSG00000253180, AC087289.5, CISD1, SERPINA10, PEX16, NCOA5, GLTP, CLASP2, HES1, ENSG00000225530, ORC5, DCP1B, MYO1F, ENSG00000243995, PXDNL, AC008507.2, PPM1H, C5AR1,
SRSF2, CNOT6, TNPO1P1, WDR27, AC090844.2, AL158055.1, POLR1E, SMARCD3, SHFL, POLA1, ATF6B, AC092068.1, POC1A, SP8, ENSG00000245526, LINC02898, SLCO4A1, LINC01563, MIR1244-2, AL163953.1, CCDC197, PTTG1, ATF5, ASAH1, ENSG00000231802,
MC4R, ENSG00000257488, TRPC1, JMJD1C-AS1, TOB1, KCNMA1, NBPF11, EIF4B, ENSG00000233044, ENSG00000236850, ENSG00000255909, KLK2, FICD, HMGA1, ENSG00000182625, HLA-F, CEP290, DDC, LGR5, ENSG00000237126, HDGF, MDFI, SH3TC2-DT, AC135782.2, JAGN1,
RNA5SP186, CTRB1, UBA5, NUP58, GABARAP, AK4, NF2, RAP1A, ENSG00000253173, SLC7A9, AL669970.2, AC008667.4, SEC23A, EIF4EBP3, RPS4Y1, LINC00477, MLLT6, NUDT1, CALHM5, ENSG00000182230, COG3, STAT4-AS1, NOXA1, ENSG00000214347, PKMP3,
WDR1, GAMT, LDLRAD3, PKM, TRAK2, NHLRC2, HMG20A, MIR3944, TIMM13, ATP5MGP3, LOC100131041, HMCN1, DNA2, COA6-AS1, C22orf23, EPS8L2, DNAJB2, SMYD4, AC135050.3, LRRC49, EBF2, ZSWIM2, ZNF771, SLC35G5, RPL26P35,
ZNF98, NR1D1, SLC35E1, MAP3K6, GPR37, SFTA3, P2RX6, IL27, ENSG00000004866, ENSG00000279590, TEN1, MSX2, KCNJ8, IRAK1BP1, IL12RB2, TTC31, MIS18A, ACVR1, MLLT11, SPRED1, ZNF235, MAN2C1, ACACA, EP400, DDI2,
LGSN, ENSG00000281855, ENSG00000243766, SLC12A5-AS1, TPD52, ENSG00000198211, LNPK, PCNX1, RAP1GAP2-AS1, ENSG00000242992, LINC02735, HPS3, TBXA2R, SPSB4, KCNS3, TTBK2, COL18A1, ENSG00000271741, RAB7A, ENSG00000234614, HDIP1, MIR4458HG, ANKHD1-EIF4EBP3, LOC101927687, PA2G4,
NDUFB8, TAPBPL, CCNO-DT, ENSG00000231207, ANGPTL8, ENSG00000217566, HEXB, AC025165.4, SPECC1L-ADORA2A, SPATA6, TRIM69, RTRAF, AC044839.2, PRDM14, STX18-AS1, LINC02535, AC093732.1, PBX4, AC092159.3, PAPOLA, STARD7, AC243654.3, MRPS28, MMP3, ENSG00000255669,
CCNB2, CNTNAP3B, ABCA4, IMPA1, ANTXR1, TXNRD3, KRT18, NEK4P2, LMAN1, ENSG00000247324, RPS6P17, MGST1, VTRNA2-1, THBS4, ENSG00000271200, ARHGEF2-AS2, ZNF334, TMEM184C, ZNF174, SALL2, PCGF1, PDIA6, AC017002.1, XYLB, LINC01322,
FAR2P3, CRLF1, SUGT1P4-STRA6LP-CCDC180, APBB3, SOST, ZNF667-AS1, ZBTB20, MRPL42, ENSG00000283451, ACTN2, ELOF1, F10, ZNF528, ONECUT2, NEBL, PPP3R1, CHRNA9, PRSS51, H4C16, RN7SK, AC064801.1, PKN2, HIGD1A, CHEK1, TWF2-DT,
PPIL4, CLPTM1, CROCCP2, DHRS11, DLGAP4, MEF2D, LINC01003, EFCAB12, ZNF25-DT, TMEM129, GULP1, AC090692.1, LRFN4, PTPRK, CENPQ, ANKRD29, MTIF2, SCAMP5, PLRG1, ZIK1, ENSG00000204352, LINC01210, DDX41, MIR4650-1, LINC02683,
DBF4B, ARHGAP8, ENSG00000259228, NUBP2, NCBP2AS2, COQ7-DT, THAP4, BBC3, PINX1, TMEM87B, SPI1, ENSG00000230310, S1PR2, HSP90AA1, MMP13, KCNMB4, ENSG00000266950, PSME4, DCBLD2, LOC107986281, PNO1, CAPZB, ENSG00000259826, ENSG00000255947, LINC02932,
ATPSCKMT, INTS9, ENSG00000231827, ENSG00000256073, SLC2A12, AL078645.1, EP300, CADPS2, ENSG00000224493, RASL11B, MOGAT1, ENSG00000272259, ENSG00000279122, ENSG00000267280, ENSG00000272980, NDRG2, IQSEC1, CCND2-AS1, MAP1LC3A, WDR48, ADNP-AS1, RNA5SP174, RNF114, C4orf54, HAUS8,
NIPAL1, NR2F1, SPICE1, CCZ1P1, EOGT, CDC42P1, STK11IP, RBPJL, PGAP1, LOC101929494, ENSG00000255016, RBM4, U2AF1, ENSG00000257129, GCSIR, DCPH1, PARD3B, CYP2U1-AS1, SURF1, DRD2, DICER1-AS1, METTL2A, PPFIBP1, ENSG00000271159, ASB8,
PRELID1, ABR, HNRNPR, ELL, GRHPR, LYRM4, CCDC80, OGFR, PTPRU, CDK5RAP2, PNPO, FRYL, SYT15B, LOC105369885, ESPN, NCOA4, ENSG00000272384, ALDH1L1-AS2, FOXO1, RNMT, PATZ1, ENSG00000258790, RNU6-323P, ZAR1L, ENSG00000230157,
ADGRG6, LINC00501, PIWIL2, AC015712.7, LINGO1, HSF2, MAD2L1, TRBV24OR9-2, MAPDA, ARHGAP22, SNORA80E, SF3B6, VIPAS39, FAM81B, KCTD5, ENSG00000231840, MCCC2, NTNG2, OCIAD2, ENSG00000213204, PLEKHM1P1, WWC2-AS1, EHHADH-AS1, ENSG00000255933, LOC124904039,
ENSG00000263219, CPB1, MYSM1, SH2D4A, ENSG00000214533, FARP2, KIF7, CATSPERB, GRIK1-AS3, ENSG00000259687, KCNJ2, LINC00506, AL133467.2, CLN5, DHX33, NRP2, ENSG00000249519, C1QL4, CCT6P3, MFN1, ENSG00000259467, AGTRAP, HNRNPC, TP53BP1, DNAJC13,
IRF6, ACBD5, KLHL25P1, ENSG00000173366, ENSG00000229704, ENSG00000278217, AC254633.1, RCC2-AS1, COL9A1, UBE2W, C20orf96, ENSG00000258104, DYNLL2-DT, RMND5B, OXSM, COA6, ARFRP1, RNY1P9, PPP4R3A, CHKA, RNU6-466P, TMIGD3, PRR9, ARL6IP5, UBTD2,
MALAT1, ENSG00000236099, ATF1, FAM86B3P, AC009570.1, IGDCC4, EXT2, ADAMTS1, SIMC1, JADE1, ENSG00000274934, LOC100128059, ENSG00000205464, LRRC45, LGR4, ABHD6, AC051619.6, FAM124A, RBPMS, TOB2, ENSG00000273904, ATN1, PPP1R2, AL035701.1, H1-5,
CDK11A, SCFD2, PSMB6, NMI, TMEM170B, KILH, AC023509.3, LINC00707, C22orf46P, SNHG21, SCFD1, MSH6, KREMEN1, MEAF6, RN7SKP235, B3GALT9, ECI2-DT, AC118553.1, AK9, PRKD3-DT, AC068473.5, ODC1, RNU6-833P, LOC105370047, ENSG00000283266,
RNA5SP21, EYA3, TRIP13, GTF2H2C, RBM17, HERC5, MAN2B1, YIPF4, RPS2P48, CCDC134, ENSG00000205794, ENSG00000133961, ENSG00000202360, DCUN1D4, PTBP2, PTCD2, HIKESHI, ZBED11, UCK1, ETFB, UBXN2B, WSCD1, DIP2C-AS1, DNAAF10, TACR2,
NOL3, RING1, ACHE, PLAAT5, AC087612.1, LIN54, NRP1, C8orf74, PDIK1L, EIF4A2, UGT1A4, CELF6, DIRAS2, SNW1, TOX-DT, DVL3, SUGT1-DT, YES1, H3C9P, TAL1, SPRY4, OSBPL8, PHTF1, FBXO48, MCOLN3,
ETFRF1, AP005131.2, LOC105378482, GLUL, LOC105371240, EPRS1, RN7SL26P, KCP, BTBD9, C11orf68, C19orf44, FIBIN, A1BG-AS1, RASSF8, ZNF512, ENSG00000232332, FGF14, CAMKMT, AC073530.1, PPP2R5D, ENSG00000226200, ZCCHC8, UNC13D, C3P1, LZTS3,
CIART, LOC101929718, UBL3, AL049796.1, NGFR, CSRNP1, SPTLC1, RABGAP1L, LOC124906140, DHCR24, ENSG00000251445, RFXAP, TIGD2, CFAP65, EIF4A3, ENSG00000280744, ZNF616, LYSMD1, MIR4690, SLC4A2, AC139887.1, ZNF850, CINP, CEP295, HOXA10,
ENSG00000120709, AC004233.2, RINL, GHET1, ENSG00000255136, AC022182.1, TP53I11, HEXA, EGFR, WNT10B, AL136376.1, GALNT14, INPP5F, LDHAL6B, PAX8-AS1, AKAP8L, ANKRD24, GYPB, RMI1, LINC01271, TBC1D22B, EIF4ENIF1, ENSG00000252409, ZNF252P, ADGRL2,
AC006960.3, NRIP3, SYNC, ENSG00000267333, AC016722.3, LOC100133252, RNU5F-1, MAEA, AC011500.3, AP001437.1, BAIAP3, GXYLT1, CENPW, ENSG00000269590, RNF181, RHCG, RGS9, ENSG00000269054, GMPS, UQCRBP2, RHNO1, PLPP1, GUK1, C17orf107, YAP1P1,
EPSTI1, EFHD2, RPS25, ZZEF1, ENDOD1, RSU1, ENSG00000242136, ENSG00000259320, ENSG00000248993, GTF2H5, BBS5, ENSG00000249985, IBTK, LOC105371062, ENSG00000250939, SVIL, HLA-V, HDGFL3, ST3GAL1, LINC03017, ENSG00000258959, COPS9, UPP2, ENSG00000260493, UGT2B7,
SRPRB, ENSG00000250357, ENSG00000258376, RAB5A, EXOSC4, AAAS, PI4K2B, SLC35D2, ENSG00000275585, MAB21L4, CAMTA1, DPF3, SHH, PCM1, KIF5C, ATXN7L2, NAT8, HM13-IT1, PCED1B, TMEM25, NBPF9, GTF2E1, ARB2A, MYOCD, NLRP4,
CYB5R1, CAMLG, E2F5, STAM, PTMS, MTERF4, RC3H2, ATRAID, EGR4, ADPRH, ZBTB45, ZNF775, PEX14, EPG5, SPOUT1, LRBA, ENSG00000279641, ANKRD44, RN7SL850P, LAMP1, FMO4, PDZD2, TCEANC, SNORD49A, SEC22B,
SCG5-AS1, ITGA11, RBM12B-DT, RABL3, DNPEP, SPATA4, DPP8, CLDN11, PAGE5, SIX5, AL353732.1, ABRACL, SALL4, JOSD1, ENSG00000230630, TMED9, ENSG00000266929, NAALADL2, PIGQ, LOC124900457, PDCL, SSR1, AC105393.2, LRRC8E, HAPLN1,
MARK4, LINC02366, ENSG00000261884, AC034223.1, AC084125.1, SLPI, MKS1, ABCA2, ATG4B, ENSG00000241721, ZNF670, ENSG00000264176, TPD52L1, GPR180, ENSG00000226570, ENSG00000261575, PHF6, MICALL1, SETD4, MMP2, FAM120AOS, LINC01816, ENSG00000256627, SBF2, LINC00513,
ENSG00000273721, PVT1, POLR3C, SLC25A34, MATN1, DGAT2-DT, MARS1, SUPT3H, ENSG00000280166, ST3GAL4, XTBD1, ENSG00000243915, ENSG00000256913, KIF6, EBPL, CPEB4, HFM1, LOC124900192, RALBP1, CPNE4, MIR6745, ONECUT1, ENSG00000254013, AC009511.2, ACOT12,
CPLANE1, GPR137B, ZFAND6, PHRF1, IL18R1, CCDC102A, HOXB5, WWTR1-AS1, ZNF585B, PEX12, ZNF326, PLAG1, ZNF473, AL359764.1, ENSG00000275756, SNORD114-22, NKAP, Vault-3, AC008735.2, AL590068.1, IFITM2, AC025580.3, DAW1, AC008764.6, ECSIT,
LOC101928565, JARID2, FIGN, RPL36P10, SKP1P4, TMEM11-DT, AL138831.1, LNCATV, RPL31, CA2, DPEP1, FBXO27, KHDC1-AS1, LINC01843, MKLN1, DNAJC7, DUSP5, LOC100507562, FBXO17, ENSG00000228816, ANKRD45, STIM2, MIR3181, CYP1D1P, LRPPRC,
DNAJA1, ENSG00000237782, FAM229B, ELFN1-AS1, GHRHR, AHNAK2, UBA6-DT, ZNF709, ANO4, S100A13, NOP53, C14orf132, CDC42BPG, ENSG00000263396, MRPL15, TMEM33, CBR3-AS1, ENSG00000261886, WIPI1, THAP3, TSC22D3, DNAI4, COL19A1, OTOP1P1, NIPSNAP3B,
ATP5PF, ATAT1, ENSG00000167807, LINC02367, SLCO1A2, GAN, RALGAPB, ENSG00000258130, MIR583HG, DHX37, TMX2, ENSG00000261611, PHF21A, CCDC71, SLC12A5, BMI1, PROKR1, COMMD4, ATIC, MAP3K12, PGAM1, ENSG00000215317, KATNAL1, PDHX, ENSG00000245958,
TMLHE, DDX55, BCL6, MAP4K1, RNU6-1219P, CFAP74, HYAL3, NFIC, PPL, MIR638, VPS4B, DOCK6, MYOM2, RPS21-DT, ENSG00000236869, KRT16, AC015726.1, EGLN1, LOC284788, PRG2, GLTPD2, ENSG00000273784, OFD1, TCL1A, ENSG00000267282,
C5orf34, ARFGEF3, ZNF892, RCAN2-DT, IMP4, KLHDC1, ENSG00000223509, LRP4-AS1, SNAP47, DROSHA, CD53, ENOSF1, LINC03107, ENSG00000280035, CTTNBP2, PREPL, NECTIN3, AC242988.1, CAPN1, S100A4, E2F7, FOXO1B, PTPRG-AS1, LOC124904640, ENSG00000254973,
KDM2A, DEFB135, C22orf31, LINC00051, ZNF793-AS1, SNORD114-29, CYP2S1, PRKAG3, ENSG00000216966, LIPE, SLC13A4, TXNIP, LOXL3, HMGCR, DMTF1-AS1, MIR132, ABHD11, ADK, IFIT2, CNTLN, BCL2L13, TMED3, ENSG00000279123, B3GALT5, TMPPE,
PUM3, AC135048.3, ZNF852, ENSG00000179277, AC090587.2, RRP7BP, NMRAL1, REXO5, AL390294.1, R3HCC1, FGR, VSTM2L, LINC01776, AC093010.2, MOSPD3, RSRP1, EPHX4, ENSG00000249079, C2, SELENOS, ATP5MC3, RNU6-573P, ENSG00000254483, AC009088.3, METTL26,
ADAM30, ABCD4, TMEM138, ZNF30, PLA2G4B, DUSP8, SLC25A42, EWSAT1, CYB561D2, C14orf93, RALA, FNDC4, PLCG1-AS1, IRAK3, AL136298.1, MYO15B, FCRLB, NEMP2-DT, ENSG00000283189, U7, CRHR1, ENSG00000213601, TRBV8-1, AC053503.5, ENSG00000273812,
LAIR1, GLI2, PCNT, AC091820.2, ACOT2, CFL1P1, FTH1P10, AP000462.1, GLIPR1L1, ENSG00000227198, FAM149A, B4GALNT1, PMS2P3, GRIK3, NACAD, LINC00467, ENSG00000196295, VEPH1, ADIPOR1, AL354707.1, ENSG00000261549, UBE3A, AC006111.1, SH3PXD2A-AS1, VPS26A,
CREB3, HBM, LINC01391, AC068389.2, ENSG00000261067, DACT3-AS1, SPART-AS1, CKLF-CMTM1, SHISA5, FBXL19, ENSG00000228953, ENSG00000280359, ZFR, RPLP1, LINC01739, LOC105372165, AOC1, OR56A1, FAXC, ENSG00000259461, NSUN5, GSTO1, AC005920.1, AP3S1, CDYL,
PSMD10, JRK, NARF, ENSG00000225415, LNC-RHL1, CHGB, CREB3L4, HNRNPA1, ZNF697, SCARF1, AC114956.3, S100PBP, ENSG00000283590, CIDEC, PITPNC1, ARHGAP27, LACTB, CMAS, LOC729732, MOSMO, LINC00339, NOCT, LIF-AS2, FER1L6-AS1, GLB1L,
ENSG00000229119, C2orf69P4, NT5DC1, AL162713.1, RPL7AP74, SLC7A5-AS1, AL513412.1, HMBS, ZBTB7A, ENSG00000227141, PFKFB3, ZNF765, LRFN5, MIPOL1, PGAM4, EEFSEC, DHRS4, ENSG00000254966, POP7, SBF1P1, IL6RP1, RENBP, CFAP20DC, CYP4A11, AL160286.2,
FGF1, ENSG00000265170, RNF216P1, MIR6892, MIR191, FYCO1, BLVRB, AC098934.4, ENSG00000224412, EIF3I, ENSG00000250432, RNU6-107P, EVL, SERTAD4, TTYH1, RSPH3, HIF1A-AS3, MIR3923, USE1, SHCBP1, LOC105373496, ENSG00000126861, UBE2B, RPL29, ENSG00000231100,
ARL15, LOC780529, PTPN12, LIMS2, CEP43, ENSG00000253823, AC133919.1, ACOX1, QRSL1, C5orf24, DLG4, DRP2, ERG28, PTPN21, RAMAC, AC124276.1, NUDT16, B4GALNT4, SPAG9, CALCRL, NRN1L, TUBB, ENSG00000224097, PIH1D1, RNU6-2,
RAB26, HOXB2, LL22NC01-81G9.3, DDR2, SUGT1P3, LIME1, TACC3, NDUFA5, LOC124900886, FAP, ENSG00000253865, LRRC42, ANKRD22, AC036222.1, ENSG00000245385, STOX2, PGM3, ZSCAN22, ARHGAP42P3, NAPA, CSKMT, CNIH3, TMEM108, HDAC2, TMEM178A,
ABL1, GDF15, AL359636.1, RECQL5, DFFB, TMEM239, MANEA, TBC1D8, TRIM40, NDC1, AL133268.3, FOSB, TREX2, IFT74-AS1, WWC2, B9D2, AL589843.1, RRBP1, CENPT, ENSG00000149557, INTS4, AL627171.1, EXOC6B, ENSG00000274322, MIDN,
ENSG00000220347, MS4A3, SAR1A, NIT1, IRF7, GGCTP1, CALCOCO1, RUFY3, LGI3, CYP17A1, AC100778.2, USP16, ENSG00000280170, CARD19, PLS1, RPS20P28, ENSG00000232022, MAML3, POLD4, ZNF644, KIAA0319, ENSG00000228903, MXD3, PTPDC1, LINC01395,
PNPLA3, IFT38, ENSG00000278324, NIBAN1, ENSG00000128438, AC245014.1, PIM1, NECAP1, AF124730.1, AL358473.1, ENSG00000266959, POFUT4, HCN3, ENSG00000280155, ENSG00000235454, PRAF2, SLC32A1, HIF1AN, RNU2-17P, PCBD2, EPB41, IFT88, MCOLN2, MX1, ENSG00000230665,
HERC1, SEMG1, MZT1, ENSG00000272086, ENSG00000204188, STMN3, PLB1, POU2AF1, Z99774.1, SHPRH, DRC4, YPEL3, LAPTM4B, ENSG00000229167, DAPK2, MIR4650-2, WDR37, AC118754.2, INSIG1, ANKRD35, SMIM12, STAP2, APOBEC3B, TYW1, NRDC,
LOC105374171, CCDC126, ENSG00000236115, PNMA8A, ZNF420, RNU6-560P, TMEM14B, CEP131, LOC124900637, SNX10-AS1, RAP2A, SLC4A5, ENSG00000261614, ANKRD39, RNASET2, EXOG, EFCAB14-AS1, AC005224.1, MCM2, LINC00676, SNRPA1-DT, CIRSR, LINC01535, CTR9, RGS6,
TMEM245, ENSG00000233695, CHRNE, MARK1, TRMT11, LIMK2, MFHAS1, PLCL2, MACROD2, RN7SKP292, TUBB1, MSRA, TUT4, ENSG00000249650, KIAA1191P2, HLA-E, GPC3, RAET1G, RNA5SP190, ZNF786, PPM1G, ZNF875, LINC01152, HNRNPDL, CPS1,
AC092468.1, CBX7, NUP214, LINC02470, ZNF816, MAIP1, NUCB1-AS1, ENSG00000263809, ENSG00000270993, VSIR, NUAK1, RNU5D-1, SENP6, ENSG00000268870, GLS2, SLC6A12, ENSG00000181135, HEATR5B, CCDC152, CCDC39-AS1, MFAP5, EID2B, B3GAT3, PTGR3, EPM2AIP1,
PSME1, CD24, ENSG00000271938, ENSG00000244086, GAD1, MIR6781, C1GALT1C1L, WAS, UBE2Q2P7, GPNMB, TOX, AC233728.1, AC135178.4, CCDC77, AL034349.1, USP49, HOTAIR, CBARP, NDUFV2, SLC9A7, ENSG00000230024, FEM1A, CKMT2, ATP2B3, AC114730.1,
ENSG00000234678, DLEU2, LOC100419572, DCTN4, ABCA5, ISL1, ENSG00000259579, ALDH9A1, ACSS2, KAZALD1-DT, AP000757.2, ARHGEF26-AS1, PELP1-DT, TRIP11, RGCC, WDR6, APOLD1, KRT18P27, PPIB, CPSF1, VEZT, SYT8, LOC100421402, UTP18, PASD1,
LYST, RAB3B, ZNF706, PHF1, ENSG00000250815, AC010761.2, MIR30B, BOLA3, RNVU1-26, DCLRE1B, OR4K17, ACBD3, AVPR1B, STIMATE-MUSTN1, ENSG00000236355, BECN1, RAB3D, AP000864.1, AL356489.2, TRIM26, PCGF3, BKGD, ASTN2, CTRC, AC005616.1,
CHFR, MIR6730, STXBP1, UBQLN2, AL592494.2, LAPTM4A, SLC4A10, ENSG00000237021, AC009961.1, AL139099.4, CEP44, ZNF93, ENSG00000176700, TDRKH, JADE2, CCDC15, AGTR1, DBX2, AC073283.2, ENSG00000267174, USP31, ENSG00000279393, BBS7, CDR2, MACC1,
SLC45A4, AC011753.2, UBAC1, ZFHX3, ENSG00000259433, LIPH, AC017048.3, OLFM2, TXLNGY, ABCC1, ZC3H10, MON2, AC010487.3, ENSG00000239523, AC100861.2, LRRC31, PSMC1, FBXL17, F7, C6orf62, BCDIN3D-AS1, STEAP1, TMEM217, RABL6, AC095057.2,
GRPEL2, DDHD1, ENSG00000226067, AL139124.1, CEBPG, RN7SL395P, LOC100422528, PLGLB2, SYF2, ZKSCAN2, NDUFV2-AS1, RHOA, RNVU1-31, TAF5L, MRTO4, CLCN5, MDGA2, WARS2-AS1, SBNO1-AS1, AC055811.3, NPLOC4, ZCCHC12, SLC4A8-AS1, ENSG00000258128, GOSR1,
LMNB2, ENSG00000229694, PAPLN, ITGB3BP, WBP1, AL445490.1, SMPDL3B, SENP5, NEXN, SNX30, RNU6-1327P, WNT5A-AS1, LOC105370791, AL162258.2, SLC8A2, AC024575.1, KRT6A, SPCS3, ENSG00000273291, LINC00612, CEP164P1, NCOR1, COG7, AL592164.1, NUDT19P6,
MMP19, RPL23AP5, ATP6V0E1P1, ESCO1, ENSG00000223653, PRKCH-AS1, ENSG00000272502, CA13, PLG, HNMT, ZNF891, AL162591.2, HLCS, AK7, RXFP4, MIR4706, ZNF443, AC012501.2, PAPOLB, DHRS2, ORAI1, HTT-AS, ENSG00000106540, C5, MPP3,
PTGFR, SNX9-AS1, NIPAL3, BCL7C, PHF3, LOC105371083, KHNYN, ENSG00000259717, GART, ENSG00000254762, CCDC192, ENSG00000228437, UGCG, HADH, EIF4E, ENSG00000253819, LOC105378305, ABI3BP, AC008115.3, ENSG00000249743, ENSG00000276089, LINC02381, GALK1, SLC25A51P4, HINT1,
AC116351.2, ABCA1, LINC01537, EPHB3, CNGB1, KRTAP10-4, ECM1, LOC124904634, ENSG00000274823, BCL2A1, ARRB1, RRP15, SYNPO2, PIAS3, SUCLG1, LINC00839, RN7SKP11, MYL12A, ATPAF1, NDUFA3, RPS12, FKBP14, TGIF1, SGSH, SIL1,
SLC47A1, BCAS2, MANEAL, CDC20P1, BAAT, NTPCR, AC027682.6, RAVER2, SDC1, EPHA1-AS1, MEIOC, PPOX, MIR1289-1, ZNF433, DAO, DPP6, ZNF502, TMEM44, TMEM14B-DT, ISG20L2, RNU6-1039P, MIR5589, ENSG00000276678, SASS6, ENSG00000261553,
GPC2, TMEFF2, CTSB, MIF4GD-DT, PDHB, ENSG00000259685, AC126763.1, MKI67, ENSG00000260488, ENSG00000257921, CHCHD3, LINC00879, ADGRG3, SLC10A3, MAGEF1, SHROOM3, GBP1, DLD, BPNT1, ENSG00000249572, IRF2BP2, AC009134.1, ADAMTS7, ENSG00000257808, SLC25A19,
LOC100129589, NEMP2, ENSG00000272556, TMOD2, ZBTB26, ANKUB1, AC005154.3, CCDC184, PABPC1, LAMTOR4, LOC100421842, ENSG00000257048, GABRQ, C1orf216, TSC2, YIF1A, CZIB-DT, CRYZL2P-SEC16B, METTL14-DT, SYNE4, AL355001.2, RDH10, RNU6-8, KBTBD3, ENSG00000182912,
PSMG1, ENSG00000256164, XRCC1, VCL, CCDC62, ATMIN, GPX8, MVP, MGAT4B, DCBLD1, MED1, PTGIR, CPSF4L, ENSG00000237682, SMAD1-AS2, ZNF566-AS1, NUDT16-DT, ENSG00000231150, TUBA1A, KCNAB1, CSF2RB, ENSG00000253086, ARSG, CDC37L1, SESN2,
SUMF2, RPL13AP21, LOC105371789, CCL4L2, ADCY10P1, FBN3, ENSG00000230309, ADORA3, H1-4, SGK1, MSANTD3, ANXA4, ENSG00000256100, RNVU1-28, VTRNA1-3, ZSWIM4, PIGH, LNC-LBCS, C2-AS1, ENSG00000268643, CYP2E1, DACT3, CARHSP1-DT, CAVIN3, HAUS3,
AREG, ENSG00000214826, PPFIBP2, UBE2H, PIK3CA-DT, SNORD17, SSR3, LINC01264, TXNL4A, C1QTNF6, GREM1, NOTCH2P1, EEF1B2P6, ENSG00000259522, MAGI2, LINC01350, ERH, LINC00592, MAHAC, EIF1AX, RNU6-456P, ATP5MK, HKDC1, AK1, ENSG00000228485,
RAD23A, AC015802.5, KRTAP2-3, ETV5, EIF3L, KCTD4, ABCB6, IGLV2-8, MIR130AHG, FLJ30679, LINC02614, MIR4312, DOCK7-DT, TOP3A, SNRNP25, COA8, MYH10, MYNN, F2, SP2, ENSG00000259130, MARCHF9, AL807752.5, ENSG00000188223, SPCS3-AS1,
MRPS6, PPP1R14B, PTGES2, TSPOAP1, LINC00200, ENSG00000280151, TUBGCP5, STXBP2, CFAP58-DT, EIF3A, ALDH1A2, ADNP, ZNF587, C1orf21, PRPF3, CCDC42, SH3BP1, PPARGC1B, MACO1, AC022154.1, BABAM1, PAQR4, MRPS15, WNT6, DIPK1A,
AP000355.1, USP2-AS1, CNOT2, EFCAB10, LHFPL2, TRD-AS1, SFTA2, NSRP1, ZMYM1, GNAS-AS1, FKBP3, RPS2P37, ENSG00000244358, NUBPL, PLPPR2, IGFL2, POLR3D, ENSG00000257137, ENSG00000260404, AF107885.2, PGC, GMFG, ST3GAL2, AC078850.2, GAS2L3,
AL645939.4, TPRG1, SKIC2, ENSG00000278887, ARHGEF16, B3GLCT, TRIB3, SRP54, SKAP2, RPS6KA3, SASH1, TCL1B, MATR3, DDX4, SSU72, DELE1, CRYL1, EPDR1, DNAJC25-GNG10, ENSG00000228293, JPH2, INSR, ZFP2, AC243965.2, AC006159.1,
ENSG00000253582, RAB39B, TATDN1, MECOM, SPATA17, FOXG1, CHCHD2, RYK, PTDSS1, ENSG00000267001, LINC02572, CASS4, GPBP1L1, IMPACT, TMEM259, STIL, RELL1, ENSG00000228782, LINC03023, WDFY2, HECW1, ZDHHC22, HTATSF1, AC080013.5, UQCC5,
NOL12, ZIC2, FIRRM, MGME1, ENSG00000229947, GALNT10, ENSG00000272772, ENSG00000226641, MAPK14, ILF3-DT, CYLD, ENSG00000278029, AP001178.3, AL133410.1, CDC37, HHIP, FKBP10, ENSG00000273331, MUC1, AL603840.1, CACNA1H, RN7SL208P, LRIT3, ENSG00000225028, ENSG00000236848,
ENSG00000270811, ENSG00000267120, SNPH, CASP8AP2, INO80, SSX9P, DEF6, ZMYND8, LINC01460, BRCC3, USP40, ZSCAN23, PROC, SLC39A10, DNAI2, MIR4638, ARHGAP21, RSRC2, LMTK2, ACOT1, AP001432.1, LEAP2, GLRX3P1, PTGER3, LOC100130801,
ADSS2, ENSG00000231369, SEC16A, SPTLC2, LOC100505942, GATC, ENSG00000263604, ENSG00000283219, UAP1, CD82, RPL7AP33, ENSG00000270419, SLC9A3-OT1, ENSG00000163156, RALGPS1, MAPT, TRMT10A, SLC39A5, TMEM234, ENSG00000259943, ENSG00000257582, PAX9, CCDC144NL, FAM138B, AC020931.1,
ZKSCAN1, H2AC20, EHMT1, LEPROT, ENSG00000159239, BLOC1S6, PKD2, ZNF232-AS1, FANCG, CLK1, AC073046.1, AC108676.1, ANTXR2, SNED1, MRPS24, RAB18, IGFBP6, MDH2, B4GALT1, OR7E14P, ADSL, DSP, ENSG00000227175, ENSG00000233825, SBK1,
RBM27, ENSG00000250666, CHIC2, SH3BP4, PARPBP, ENSG00000250061, EME2, BIRC5, HCG9, ENSG00000233975, PAM16, SCN8A, DRG2, COG4, DHDDS, FAF1, ENSG00000259863, CD300LG, HOXC-AS1, NCLN, AC011465.1, CADM3, P3H2, NR1H4, ENSG00000263212,
TIMCC, ADRA1D, MTG2, AC009118.2, AC091212.1, ENSG00000274944, ITPRIP, SAA4, GFAP, VPS13B, AC009403.2, HCG18, H2BC21, TADA1, SLC35D4, MRPL27, JRKL, AC010319.3, DLG2, PPP2R5C, GJA9, PIGO-AS1, ALDH3A2, FENDRR, DLX5,
RPL37A-DT, SFRP4, AL031848.1, ILRUN-AS1, FHOD1, SLC12A9, PLEKHG6, C1QTNF7, TGM7, RPS20P25, WDR64, RPL31P24, RBM5, AKAP13, NCAPD2, SOD1, PRF1, ST7L, CATIP, POLI, CCAR2, SLC9A2, LINC02363, AL121759.2, ESRRG,
RPL23A, KRT15, FAM228A, ENSG00000224311, SPAG7, ENKUR, GNG12, CD3D, TPI1P2, CTAGE3P, AC068234.3, RPS6KB1, POPDC3, PTPMT1, MLXIPL, SEPTIN11, EHBP1-AS1, TRIM45, LINC00491, ENSG00000257193, CLDN1, ZNF32, U2SURP, ENSG00000196605, ADAMTS10,
RNU6-348P, CREG2, ENSG00000269961, PFKFB3-AS1, PSMD14-DT, FRAT1, TRIM5, BTG3-AS1, ENSG00000275871, ILF2, USP54, FOSL1, SAP30, MORN3, LINC01820, MIR3936HG, FNDC5, MMEL1-AS1, MTCH2, ASB16-AS1, AC083900.1, BRSK2, AC127522.1, RLF, C1QA,
NEXN-AS1, ZBTB39, POLE4P1, PSMD14, ENSG00000188002, ENSG00000273049, PATJ, AC007292.2, SDC3, HMGCS1, H3C5P, CACNB3, ENSG00000248807, AC002384.1, C2orf68, CIMIP1, RNF115, AC007029.1, ZNF627, PSMG3-AS1, TUBG1P, IGLV1-51, EZH2, COX14, ARHGAP17,
TNC, RMDN2, ADGRF4, NPHS1, OPTC, MIR1293, AL645608.2, ZNF239, MRPS30, GALNT1, ETFDH, DIPK1B, IK, ILRUN, CDAN1, MCFD2, NSUN7, FBXO5, LRRC37A11P, IFT140, PLXNB2, WLS, ENSG00000177337, AL662884.1, TMC8,
FAM220A, SLC6A11, SIK2, ENSG00000283156, ZFTA, TDP2, ZBED3, MIR6746, SRRD, ENSG00000248278, AC005921.2, TMPRSS4, AIPL1, LOC100421775, EXOSC3, ADCK5, SMIM5, ERCC3, VAMP7, PROSER3, SMAGP, PYGL, AL109614.1, FBXW4, NUDT2,
IL5RA, MIR298, SRRM5, GNG4, PLCD1, ZNF488, MIMS1, PER2, PGPEP1L, CAPN7, PIK3R2, C19orf25, LINC02282, SLC38A2-AS1, TERF1, RPL23AP82, ENSG00000249378, STRIP1, AC093523.1, PLIN2, MAK16, C1GALT1, SPP2, RPL7P3, USO1,
ZNF573, ANKRD33B, DCK, LYPD3, ENSG00000271991, AC011481.1, ENSG00000271857, CLASP1, GMPSP1, LINC02843, FAM21EP, AGR2, GSG1L, TGFB3, PPY, AL355075.3, BOD1L1, RN7SL198P, RGS12, RNU6-1160P, ENSG00000228144, RB1-DT, RNF103-CHMP3, FAM120B, EPHA3,
DPCD, SCAP, TRNT1, FANK1-AS1, TWIST1, RAD52, PPP3CC, DHX30, DMXL2, MAP4K1-AS1, FAM153CP, CEP152, ENSG00000258186, PRCP, LINC01844, HNRNPF, DENND3-AS1, ZNF528-AS1, UTP6, ENSG00000205971, MUCL3, ENSG00000226040, ZNF674, ENSG00000283147, EIF3B,
SMYD3-AS1, CCDC177, AC118658.1, SCYL1, PRRT3-AS1, MIR3142HG, ABCD1, ENSG00000263307, MLXIP, FOLR3, WDR73, MZT2A, ARL13B, ATP2B1, LNP1, ENSG00000225282, AL449423.1, KIF4A, AC009446.1, TMEM82, RBM20, ENSG00000275503, AL353052.2, FAM47E, TEX264
